cleavage furrow ingression
Mus musculus, Gene Ontology annotations

Advancement of the cleavage furrow from the outside of the cell inward towards the center of the cell. The cleavage furrow acts as a 'purse string' which draws tight to separate daughter cells during cytokinesis and partition the cytoplasm between the two daughter cells. The furrow ingresses until a cytoplasmic bridge is formed.

Identifier: GO:0036090
Synonyms: cleavage furrow contraction
Parent terms: is a cytokinetic process; is a plasma membrane invagination; part of cytoskeleton-dependent cytokinesis
Child terms with annotated genes: mitotic cleavage furrow ingression (1)
Aspect: biological process
Evidence codes: IEA electronic annotation; ISO sequence orthology; ISS sequence or structural similarity

Genes annotated directly (1):
- Alkbh4 (alkB homolog 4, lysine demethylase): involved in, ISS; IEA; ISO

Further genes annotated to more specific terms (1):
- Arf1 (ARF GTPase 1)
